# Placental Dysfunction

Organism: Homo sapiens
Source: Harmonizome dataset DisGeNET Gene-Disease Associations
Set type: disease
Association: gene-disease associations curated from genetic association studies
Measurement: genetic association by data aggregation from genome-wide association and other genetic association studies

Genes (28):
ACO1, ADIPOQ, AFP, ALOX15, BCL2, CDKN1C, ERVW-1, FGR, FLT1, FPR2, HMOX1, HSD11B2, IGF1, IGF2, IL1A, IL1B, KNG1, MAPK14, PAPPA, PGF, PHLDA2, PPARG, PTH1R, RAMP2, RASSF1,
TGIF1, THBD, TNF

Link: https://www.disgenet.org/browser/0/1/0/C1395512
